Organism: Homo sapiens
Source: Harmonizome dataset NURSA Protein-Protein Interactions
Set type: interacting protein
Association: protein-protein associations by co-occurrence of proteins in complexes recovered using IP-MS
Measurement: protein complex by immuno-precipitation followed by mass spectrometry

Genes (4):
LCN1, LYZ, DMBT1, CLIC1

Set: LTF
lactotransferrin. This gene is a member of the transferrin family of genes and its protein product is found in the secondary granules of neutrophils. The protein is a major iron-binding protein in milk and body secretions with an antimicrobial activity, making it an important component of the non-specific immune system. The protein demonstrates a broad spectrum of properties, including regulation of iron homeostasis, host defense against a broad range of microbial infections, anti-inflammatory activity, regulation of cellular growth and differentiation and protection against cancer development and metastasis. Antimicrobial, antiviral, antifungal and antiparasitic activity has been found for this protein and its peptides. Alternatively spliced transcript variants encoding different isoforms have been found for this gene. [provided by RefSeq, Sep 2014] (NCBI Entrez Gene Database, 4057)
Link: http://www.ncbi.nlm.nih.gov/gene/4057
